negative regulation of progesterone secretion
Sus scrofa, Gene Ontology annotations

Any process that stops, prevents or reduces the frequency, rate or extent of progesterone secretion.

Identifier: GO:2000871
Parent terms: is a negative regulation of female gonad development; is a negative regulation of steroid hormone secretion; is a regulation of progesterone secretion
Regulates: negatively regulates progesterone secretion
Aspect: biological process
Evidence codes: IMP mutant phenotype

Genes annotated directly (1):
- TP53 (tumor protein p53): involved in, IMP (occurs in granulosa cell) PMID:18703674
